# PDGFB

Organism: Homo sapiens
Source: miEAA, NPInter mature

microRNAs (9):
hsa-miR-183-3p, hsa-miR-204-5p, hsa-miR-21-3p, hsa-miR-211-5p, hsa-miR-34a-3p, hsa-miR-379-3p, hsa-miR-4317, hsa-miR-501-3p, hsa-miR-568
